riboflavin synthase complex
Escherichia coli K-12, Gene Ontology annotations

An flavoprotein that catalyzes the reaction the breakdown of dimethyl(ribityl)lumazine to form riboflavin and ribitylamino-amino-dihydroxypyrimidine.

Identifier: GO:0009349
Parent terms: is a transferase complex
Aspect: cellular component
Evidence codes: IEA electronic annotation

Genes annotated directly (1):
- ribE (6,7-dimethyl-8-ribityllumazine synthase): part of, IEA
